# gallbladder cancer

Organism: Homo sapiens
Source: DISEASES (Jensen lab), experiments channel; confidence from 1 to 5

A biliary tract cancer that is located in the gallbladder.

Genes annotated directly (3):
- CROT (carnitine O-octanoyltransferase): confidence 1, TIGA
- ABCB4 (ATP binding cassette subfamily B member 4): confidence 1, TIGA
- ABCB1 (ATP binding cassette subfamily B member 1): confidence 1, TIGA

Identifier: DOID:3121
Synonyms: cancer of gallbladder; gallbladder Ca; gall bladder cancer; gall bladder cancers; gallbladder cancers; localized malignant gallbladder neoplasm
Parent terms: is a biliary tract cancer; is a Gallbladder Neoplasms
